Organism: Rattus norvegicus
Source: Gene Ontology annotations
Aspect: biological process
Evidence codes: IBA biological aspect of ancestor; IEA electronic annotation; IMP mutant phenotype; ISO sequence orthology; ISS sequence or structural similarity

Genes annotated directly (9):
- Arf6 (ARF GTPase 6): involved in, IMP PMID:16672654; IBA; IEA; ISO
- Cpeb3 (cytoplasmic polyadenylation element binding protein 3): involved in, ISO
- Disc1 (DISC1 scaffold protein): involved in, IMP PMID:20139976
- Fmr1 (fragile X messenger ribonucleoprotein 1): involved in, ISS; ISO
- Kif1a (kinesin family member 1A): involved in, IMP PMID:30021165
- Mef2c (myocyte enhancer factor 2C): involved in, ISS; ISS (occurs in dentate gyrus of hippocampal formation); ISO
- Ppfia2 (PPFI scaffold protein A2): involved in, IEA; ISO
- Sdk1 (sidekick cell adhesion molecule 1): acts upstream of or within, ISO
- Tanc2 (tetratricopeptide repeat, ankyrin repeat and coiled-coil containing 2): involved in, IMP PMID:30021165

Further genes annotated to more specific terms (85):
Cdkl5, Dnm3, Marcks, Hdac2, Pten, Dhx36, Elmo2, Itpka, Nlgn1, Lrp8, Dock4, Asap1, Dnm1l, Actr2, Arf1, Cux2, Pak3, Ngfr, Dlg5, Lpar1, Cask, Cttn, Apoe, Mir132, Shank1,
Mfn1, Gprasp3, Psen1, Stau2, Tiam1, Neurl1, Twf1, Dtnbp1, Ngef, Mapre3, Afdn, Caprin1, Caprin2, Fstl4, Zmynd8, Grm5, Eif4g2, Itsn1, Camk1, Mapk6, Eef2k, Hnrnpk, Ephb2, Srcin1, Foxo6,
Plk2, Cfl1, Pafah1b1, Palm, Actr3, Opa1, Nlgn2, C11h21orf91, Dbn1, Ube3a, Nlgn3, Mapkapk5, Il2, Shank3, Rac1, Tsc2, Efna1, Kalrn, Llph, Mecp2, Il1rapl1, Ppp1r9a, Mtor, Crebbp, Baiap2,
Grn, Ptprd, Pbrm1, Mfn2, Grin3a, Nr3c1, Ptprs, Slc30a1, Reln, Camk2b

GO term: regulation of dendritic spine development
Any process that modulates the rate, frequency, or extent of dendritic spine development, the process whose specific outcome is the progression of the dendritic spine over time, from its formation to the mature structure.
Identifier: GO:0060998
Parent terms: is a regulation of developmental process
Regulates: regulates dendritic spine development
Child terms with annotated genes: positive regulation of dendritic spine development (72); negative regulation of dendritic spine development (19)
